Organism: Homo sapiens
Source: Harmonizome dataset HMDB Metabolites of Enzymes
Set type: metabolite
Association: protein-metabolite associations by manual literature curation
Measurement: association by literature curation

Genes (34):
APOA1, APOA4, APOA5, APOB, APOC3, APOE, CD36, CEL, CES1, CETP, CPT1A, CPT1B, CPT2, DGAT1, DGAT2, LIPA, LIPC, LIPE, LIPF, LIPG, LPL, MGLL, MOGAT1, MOGAT2, MOGAT3,
MTTP, P4HB, PLB1, PNLIP, PNLIPRP1, PNLIPRP2, PNPLA3, PNPLA4, SLC27A1

Set: TG(22:1(13Z)/22:6(4Z,7Z,10Z,13Z,16Z,19Z)/o-18:0)
Link: http://www.hmdb.ca/metabolites/HMDB51900
